GO term: protein homotetramerization
Species: Gallus gallus
Database: Gene Ontology annotations
Description: The formation of a protein homotetramer, a macromolecular structure consisting of four noncovalently associated identical subunits.
Identifier: GO:0051289
Synonyms: protein homotetramer assembly; protein homotetramer biosynthesis; protein homotetramer biosynthetic process; protein homotetramer formation
Parent terms: is a protein homooligomerization; is a protein tetramerization
Aspect: biological process
Evidence codes: IBA biological aspect of ancestor; IDA direct assay; IEA electronic annotation; ISS sequence or structural similarity

Genes annotated directly (3):
- GNMT (glycine N-methyltransferase): involved in, IBA; IEA
- KCNJ12 (Potassium inwardly rectifying channel subfamily J member 12): involved in, IDA PMID:21874019
- SAMHD1 (SAM and HD domain containing deoxynucleoside triphosphate triphosphohydrolase 1): involved in, ISS

Genes annotated directly: involved in, IEA (31):
A0A8V0YTP2, ACACB, ALDH1A3, ALDH9A1, APIP, APPL2, AQP10, AQP2, AQP4, AQP5, B2M, CRTC1, CTH, DNM1, EVL, GLS2, HCN1, ITPR1, ITPR3, MAT1A, MCOLN1, OSBPL2, PKD2L1, SHMT1, SOD2,
SYCP1, THG1L, TRPA1, TRPM2, UPB1, USP16

Genes annotated directly: involved in, IEA; ISS (5):
KCNT1, ALDH1A2, KCNJ2, ME1, TK1
